# stomach cancer (part 2 of 4)

Organism: Homo sapiens
Source: Rat Genome Database disease ontology annotations
Evidence codes: HDA high-throughput direct assay; HEP high-throughput expression pattern; IAGP association of genotype and phenotype; IDA direct assay; IEP expression pattern; IGI genetic interaction; IMP mutant phenotype; ISO sequence orthology; ISS sequence or structural similarity

A gastrointestinal system cancer that is located in the stomach.

Genes annotated directly, continued:
- MIR30A: severity, IEP PMID:32116236 | treatment, ISO PMID:32116236
- ACE: IAGP from ClinVar PMID:25741868 | susceptibility, IAGP PMID:17035401
- ANKRD11: IAGP from ClinVar PMID:25741868; IAGP from ClinVar PMID:28492532
- TMEM260: IAGP from ClinVar | susceptibility, IAGP PMID:27602096
- MCCC2: IAGP from ClinVar; IAGP from ClinVar PMID:25741868
- CDK12: IAGP from ClinVar | exacerbates, IEP PMID:32534699
- WRN: IAGP from ClinVar; IAGP from ClinVar PMID:28492532
- TNFAIP3: IAGP from ClinVar PMID:25741868; IAGP from ClinVar PMID:28492532
- DYNC2H1: IAGP from ClinVar; IAGP from ClinVar PMID:28492532
- CUX1 (cut like homeobox 1): IAGP from ClinVar | exacerbates, IEP PMID:23255599
- GBF1: IAGP from ClinVar; IAGP from ClinVar PMID:25741868
- HTRA2: IEP PMID:12887511
- ARID1A: IAGP from ClinVar; IEP PMID:28031120; IEP PMID:29317648 | disease progression, HEP PMID:22915242; HEP PMID:26067140; HEP PMID:26468418; 2 more | exacerbates, HEP PMID:26637902; HEP PMID:30664822; IEP PMID:29689245 | susceptibility, IAGP PMID:32377988 | treatment, IMP PMID:27323812
- IMPG1 (interphotoreceptor matrix proteoglycan 1): IAGP from ClinVar PMID:28492532
- TRPV4: IAGP from ClinVar PMID:25741868
- DTNBP1: IAGP from ClinVar PMID:25741868
- PLCG2: IAGP from ClinVar PMID:25741868
- TPP1: IAGP from ClinVar PMID:28492532
- TRIP12: IAGP from ClinVar; IAGP from ClinVar PMID:25741868
- VPS45: IAGP from ClinVar PMID:25741868
- EEF1E1: IEP PMID:21789020
- CD1D: IAGP from ClinVar | disease progression, IEP PMID:26119195
- ZFYVE26: IAGP from ClinVar; IAGP from ClinVar PMID:25741868
- DLD (dihydrolipoamide dehydrogenase): IAGP from ClinVar; IAGP from ClinVar PMID:25741868
- NBEA: IAGP from ClinVar; IAGP from ClinVar PMID:25741868 | severity, IEP PMID:28035468
- ACTG1: IAGP from ClinVar PMID:24033266
- MYO7A: IAGP from ClinVar; IAGP from ClinVar PMID:17576681
- ZFYVE27: IAGP from ClinVar; IAGP from ClinVar PMID:16826525
- HTRA1: IEP PMID:25761858 | treatment, IEP PMID:21447133
- KLF6: IAGP from ClinVar; IAGP from OMIM
- TSLIG3C: IAGP from ClinVar PMID:28492532
- PDHB: IAGP from ClinVar; IAGP from ClinVar PMID:17576681
- RGN: severity, IEP PMID:28035468
- GAPVD1: IAGP from ClinVar; IAGP from ClinVar PMID:25741868
- MIR148B: disease progression, IEP PMID:29587866
- SPINK1: IAGP from ClinVar PMID:10691414
- MSH6: IAGP from ClinVar PMID:10471527; IAGP from ClinVar PMID:15483016; IAGP from ClinVar PMID:16813607; 6 more
- ADM: treatment, IEP PMID:16052530
- GRN: IAGP from ClinVar PMID:28492532
- DKC1: IAGP from ClinVar; IAGP from ClinVar PMID:28492532
- ACO2: IAGP from ClinVar PMID:25741868
- C3: IAGP from ClinVar PMID:25741868
- TH: IAGP from ClinVar PMID:25741868
- ERCC5: ameliorates, IAGP PMID:27340861
- GTPBP3: IAGP from ClinVar PMID:25741868
- NUP205: IAGP from ClinVar; IAGP from ClinVar PMID:25741868
- CRYBB3: IAGP from ClinVar PMID:25741868
- CNTNAP5: IAGP from ClinVar; IAGP from ClinVar PMID:25741868
- ITSN2: IAGP from ClinVar; IAGP from ClinVar PMID:28492532
- WDR45: IAGP from ClinVar PMID:25741868
- GSR (glutathione-disulfide reductase): IAGP from ClinVar; IAGP from ClinVar PMID:25741868
- BARHL2: treatment, IEP PMID:27441821
- MYCBP2: IAGP from ClinVar; IAGP from ClinVar PMID:25741868
- DCTN1: IAGP from ClinVar; IAGP from ClinVar PMID:19506225
- RICTOR: IAGP from ClinVar | severity, IEP PMID:26159923; IEP PMID:32588907
- KIF22 (kinesin family member 22): IAGP from ClinVar; IAGP from ClinVar PMID:28492532
- PARN: IAGP from ClinVar; IAGP from ClinVar PMID:25741868
- MIR193B: disease progression, IEP PMID:27071318 | exacerbates, IEP PMID:25374225
- ANO5: IAGP from ClinVar PMID:25741868
- CNOT1: IAGP from ClinVar; IAGP from ClinVar PMID:25741868
- NOTCH1: IAGP from ClinVar; IAGP from ClinVar PMID:15472075
- REV3L: IAGP from ClinVar; IAGP from ClinVar PMID:28492532
- KRAS: IAGP from OMIM; IAGP from ClinVar PMID:15696205; IAGP from ClinVar PMID:25741868
- JAK3: IAGP from ClinVar PMID:28492532
- BARD1: IAGP from ClinVar; IAGP from ClinVar PMID:20077502; IAGP from ClinVar PMID:36988593
- CLMN: IAGP from ClinVar; IAGP from ClinVar PMID:25741868
- DTNA: IAGP from ClinVar; IAGP from ClinVar PMID:28492532
- SHH: disease progression, IEP PMID:22456124
- EMX2: ameliorates, IMP PMID:23029345
- TFF1: ISS from MouseDO
- POT1: IAGP from ClinVar | disease progression, IEP PMID:18425352
- TRAPPC11: IAGP from ClinVar; IAGP from ClinVar PMID:25741868; IAGP from ClinVar PMID:28492532
- SLC6A9: IAGP from ClinVar PMID:28492532
- ERCC4: exacerbates, HEP PMID:30417012
- SDHA: IAGP from ClinVar PMID:20484225
- PTPN11 (protein tyrosine phosphatase non-receptor type 11): IAGP from ClinVar; IAGP PMID:27614952
- TYR (tyrosinase): IAGP from ClinVar PMID:25577957
- SETBP1: IAGP from ClinVar; ISO PMID:27006499
- SLC34A1: IAGP from ClinVar PMID:25741868
- FANCI: IAGP from ClinVar PMID:17452773; IAGP from ClinVar PMID:28492532
- PCDH15: IAGP from ClinVar PMID:24033266
- NPRL3: IAGP from ClinVar PMID:25741868
- NUP93: IAGP from ClinVar PMID:25741868
- SHOX: IAGP from ClinVar PMID:12362035
- IL1B (interleukin 1 beta): IAGP from OMIM; IAGP from ClinVar PMID:18550579; IEP PMID:31396300 | susceptibility, IAGP PMID:21653279
- MAP3K8: ameliorates, IMP PMID:23828905
- NBN: IAGP from ClinVar PMID:16415040; IAGP from ClinVar PMID:36988593
- SEC24D: IAGP from ClinVar; IAGP from ClinVar PMID:25741868
- MKI67: IAGP from ClinVar | treatment, IEP PMID:29408335
- SETD2: IAGP from ClinVar | exacerbates, IEP PMID:29522714
- BRIP1: IAGP from ClinVar PMID:16116423; IAGP from ClinVar PMID:36988593
- AKR1B1: IAGP from ClinVar; IEP PMID:23808167
- TRAPPC12 (trafficking protein particle complex subunit 12): IAGP from ClinVar; IAGP from ClinVar PMID:17576681
- BCOR: IAGP from ClinVar | disease progression, IAGP PMID:33145269
- SLC3A2: HEP PMID:23116296; IAGP from ClinVar
- ADCY10: IAGP from ClinVar PMID:25741868
- COL7A1: IAGP from ClinVar PMID:25741868
- GATA6: IAGP from ClinVar; IAGP from ClinVar PMID:28492532
- AFG2A: IAGP from ClinVar; IAGP from ClinVar PMID:25741868
- COL4A4: IAGP from ClinVar; IAGP from ClinVar PMID:19675380; IAGP from ClinVar PMID:24033266
- TBC1D8B: IAGP from ClinVar PMID:25741868
- UBR5: IAGP from ClinVar | exacerbates, IEP PMID:32934672
- TP73: exacerbates, IEP PMID:16190407
- RUNX3: IAGP from ClinVar | disease progression, IEP PMID:15386419
- BRCA2: IAGP from ClinVar PMID:11149425; IAGP from ClinVar PMID:11179017; IAGP from ClinVar PMID:11389159; 6 more
- ENAM: IAGP from ClinVar PMID:28492532
- PIK3CA: IAGP from ClinVar; IAGP from OMIM; IAGP from ClinVar PMID:15016963; 2 more | disease progression, IAGP PMID:30952761; IEP PMID:26980034; IEP PMID:30747208
- ABCA4: IAGP from ClinVar; IAGP from ClinVar PMID:25741868
- SS18L1: IAGP from ClinVar; IAGP from ClinVar PMID:28492532
- PDCD1: IEP PMID:27465786 | disease progression, IEP PMID:32380498
- LRP1B: IAGP from ClinVar; IDA PMID:20095042
- PRICKLE1: IAGP from ClinVar PMID:28492532
- SI: IAGP from ClinVar PMID:25741868
- FGFR1: IAGP from ClinVar; IAGP from ClinVar PMID:28492532
- SRSF1: IEP PMID:20938052
- MVD: IAGP from ClinVar; IAGP from ClinVar PMID:25741868
- BCL2L1: ameliorates, IEP PMID:26432329
- FBXO38: IAGP from ClinVar; IAGP from ClinVar PMID:28492532
- CPLANE1: IAGP from ClinVar; IAGP from ClinVar PMID:25741868; IAGP from ClinVar PMID:28492532
- LTBP4: IAGP from ClinVar; IAGP from ClinVar PMID:28492532
- CHEK2: IAGP from ClinVar PMID:10617473; IAGP from ClinVar PMID:12909615; IAGP from ClinVar PMID:16199547; 3 more
- NIPBL: IAGP from ClinVar; IAGP from ClinVar PMID:18414213
- ABCC4: IAGP from ClinVar; IAGP from ClinVar PMID:25741868
- SERAC1: IAGP from ClinVar; IAGP from ClinVar PMID:25741868
- IL6R: IAGP from ClinVar; IAGP PMID:28442395
- CEP152 (centrosomal protein 152): IAGP from ClinVar PMID:18414213
- IL6ST (interleukin 6 cytokine family signal transducer): IAGP from ClinVar; ISS from MouseDO
- MED12: IAGP from ClinVar; IAGP from ClinVar PMID:25741868
- NFKB2: IAGP from ClinVar PMID:24033266
- ASPM: IAGP from ClinVar; IAGP from ClinVar PMID:25741868; IEP PMID:26178168
- TALDO1: IAGP from ClinVar; IAGP from ClinVar PMID:25741868
- WNK4: IAGP from ClinVar PMID:16199547
- FLCN: IAGP from ClinVar PMID:25741868
- RUNX1: disease progression, IEP PMID:15386419
- FRAS1: IAGP from ClinVar; IAGP from ClinVar PMID:25741868
- TJP2 (tight junction protein 2): IAGP from ClinVar; IAGP from ClinVar PMID:24752540
- SYT13: IEP PMID:29741294 | treatment, ISO PMID:29741294
- ATP13A2: IAGP from ClinVar; IAGP from ClinVar PMID:18414213
- MLC1: IAGP from ClinVar PMID:25741868
- CFAP418 (cilia and flagella associated protein 418): IAGP from ClinVar PMID:28492532
- CLTCL1: IAGP from ClinVar PMID:22511880
- DNAJB11: IAGP from ClinVar PMID:25741868
- EFHC1: IAGP from ClinVar PMID:25741868
- INVS: IAGP from ClinVar PMID:25741868
- ATP2B4: IAGP from ClinVar; IAGP from ClinVar PMID:25741868
- FLAD1: IAGP from ClinVar PMID:28492532
- SRC: treatment, IEP PMID:29408335
- WDR73 (WD repeat domain 73): IAGP from ClinVar PMID:25741868
- CACNA2D1: IAGP from ClinVar; IAGP from ClinVar PMID:25741868
- XPO1: IAGP from ClinVar | ameliorates, IEP PMID:31569391 | exacerbates, IEP PMID:27714846
- ABL1: IEP PMID:31396300
- CCNF: IAGP from ClinVar; IAGP from ClinVar PMID:25741868
- RAC1: IAGP from ClinVar | exacerbates, IEP PMID:23298303
- NARS2: IAGP from ClinVar PMID:25741868
- PTPRC: IAGP from ClinVar; IAGP from ClinVar PMID:25741868
- SRPK2: IAGP from ClinVar PMID:25741868
- GSE1: IAGP from ClinVar | ameliorates, IMP PMID:29367342 | disease progression, IEP PMID:29367342 | exacerbates, IDA PMID:29367342
- CTR9: IAGP from ClinVar PMID:28492532
- CNTNAP1: IAGP from ClinVar PMID:25741868
- GSTT1: IAGP PMID:11819818; IAGP PMID:16886896; IAGP PMID:22139978
- BBS2: IAGP from ClinVar PMID:25741868
- FASN: IAGP from ClinVar; IAGP from ClinVar PMID:28492532
- GRIP1: IAGP from ClinVar PMID:25741868
- CDK5RAP2: IAGP from ClinVar; IAGP from ClinVar PMID:18414213
- PRKAG2: IAGP from ClinVar; IAGP from ClinVar PMID:11748095
- STRA6: IAGP from ClinVar PMID:28492532
- PDE10A: IAGP from ClinVar; IAGP from ClinVar PMID:25741868
- GPX1: exacerbates, HEP PMID:22843889 | susceptibility, IAGP PMID:19035188
- FERMT3: IAGP from ClinVar PMID:25741868
- VHL: IAGP from ClinVar PMID:17024664
- TSC2: IAGP from ClinVar PMID:25741868
- TXNDC15: IAGP from ClinVar PMID:25741868
- KNL1: IAGP from ClinVar PMID:25741868
- GPD1: IAGP from ClinVar PMID:28492532
- TENM3: IAGP from ClinVar; IAGP from ClinVar PMID:28492532
- IDH2: HEP PMID:27466503 | disease progression, IEP PMID:25098926
- WDR35: IAGP from ClinVar PMID:28492532
- TGFB1: IAGP from ClinVar PMID:25741868
- ITGA4: IAGP from ClinVar; IAGP from ClinVar PMID:25741868
- GSTM1: IAGP PMID:11957090; IAGP PMID:15112335; IAGP PMID:16270381; 2 more | susceptibility, IAGP PMID:1427788
- APC (APC regulator of Wnt signaling pathway): IAGP from OMIM; IAGP from ClinVar PMID:10083733; IAGP from ClinVar PMID:10094547; 19 more
- ANKRD1: IAGP from ClinVar PMID:25741868
- SLC39A13: IAGP from ClinVar; IAGP from ClinVar PMID:28492532
- NTRK3: IAGP from ClinVar | ameliorates, IMP PMID:30452981
- DMXL2: IAGP from ClinVar PMID:25741868
- SP110: IAGP from ClinVar PMID:25741868
- SNX14: IAGP from ClinVar; IAGP from ClinVar PMID:25741868
- ERBB2: IAGP from ClinVar; IAGP from OMIM; IAGP from ClinVar PMID:25741868
- CCND2 (cyclin D2): IAGP from ClinVar; IEP PMID:11552926 | disease progression, IEP PMID:25960238 | severity, IEP PMID:10666388
- WDR62 (WD repeat domain 62): IAGP from ClinVar; IAGP from ClinVar PMID:25741868
- JAG2: IAGP from ClinVar; IAGP from ClinVar PMID:25741868
- EHHADH (enoyl-CoA hydratase and 3-hydroxyacyl CoA dehydrogenase): IAGP from ClinVar PMID:25741868
- USH1C: IAGP from ClinVar; IAGP from ClinVar PMID:27460420
- CCN3: severity, IEP PMID:28035468
- MIR494: severity, IEP PMID:33247701
- MIR221: IEP PMID:30880765
- GNAS: IAGP from ClinVar; IAGP from ClinVar PMID:11784876
- LIAS: IAGP from ClinVar PMID:25741868
- CDKN2A: IAGP from ClinVar PMID:12454511; IAGP from ClinVar PMID:36988593
- CTDP1: IAGP from ClinVar PMID:25741868
- ARSF: IAGP from ClinVar PMID:25741868
- CASP10: IAGP from ClinVar; IAGP from OMIM; IAGP from ClinVar PMID:25741868; 1 more
- ARG1: IAGP from ClinVar PMID:28492532
- KANK1: IAGP from ClinVar; IAGP from ClinVar PMID:28492532
- PIGT: IAGP from ClinVar; IAGP from ClinVar PMID:25741868
- HLF: severity, IEP PMID:28035468
- CALR: IAGP from ClinVar | disease progression, IEP PMID:31725767 | exacerbates, IEP PMID:19050968
- LZTR1: IAGP from ClinVar PMID:24362817 | disease progression, IEP PMID:29069277
- GFI1B: IAGP from ClinVar PMID:25741868
- DOCK6: IAGP from ClinVar | disease progression, IEP PMID:32753649 | severity, IEP PMID:29587866
- PHKB: IAGP from ClinVar; IAGP from ClinVar PMID:25741868
- ABCD4: IAGP from ClinVar; IAGP from ClinVar PMID:25741868
- XDH: IAGP from ClinVar; IAGP from ClinVar PMID:25741868
- SLC22A5: IAGP from ClinVar; IAGP from ClinVar PMID:18673259
- ROR2: IAGP from ClinVar PMID:25741868
- STRADA: IAGP from ClinVar PMID:28492532
- TET2: disease progression, IEP PMID:27027260; IMP PMID:31242038 | severity, IEP PMID:31242038 | treatment, IEP PMID:33058920
- DDR2: IAGP from ClinVar | ameliorates, IMP PMID:26934957 | disease progression, IDA PMID:26934957 | exacerbates, IDA PMID:27010547 | severity, IEP PMID:27010547
- KMT2C: IAGP from ClinVar; IAGP PMID:23991983; IAGP PMID:24965397
- TRAPPC9: IAGP from ClinVar PMID:25741868
- MIR31: IEP PMID:19598010 | disease progression, IEP PMID:27904131
- DNMT1: IAGP from ClinVar; IAGP from ClinVar PMID:28492532
- GUCY2C: IAGP from ClinVar; IAGP from ClinVar PMID:25741868
- COL6A3: IAGP from ClinVar; IAGP from ClinVar PMID:25741868 | severity, IEP PMID:33470887; IEP PMID:37483811
- KIF18A: IAGP from ClinVar | disease progression, IEP PMID:27215532
- EPS8: IAGP from ClinVar; IAGP from ClinVar PMID:24033266
- MMP9 (matrix metallopeptidase 9): IAGP from ClinVar PMID:28492532 | ameliorates, IEP PMID:26432329
- KDR: IAGP from ClinVar | disease progression, IAGP PMID:30380970
- STAT3: IAGP from ClinVar; IEP PMID:31396300 | treatment, IEP PMID:29408335
- MSH2: IAGP from ClinVar; IAGP from ClinVar PMID:12624141; IAGP from ClinVar PMID:17453009; 1 more
- CCL5: disease progression, IEP PMID:29069277
- NEXN: IAGP from ClinVar PMID:17576681
- KMT2D: IAGP from ClinVar | disease progression, IEP PMID:30177394
- IRF6: IAGP from ClinVar PMID:19449419
- EIF2B3 (eukaryotic translation initiation factor 2B subunit gamma): IAGP from ClinVar PMID:25741868
- SGCE: severity, IEP PMID:28035468
- DGAT1: IAGP from ClinVar; IAGP from ClinVar PMID:25741868
- LAMA4: IAGP from ClinVar; IAGP from ClinVar PMID:28492532
- SOS2: IAGP from ClinVar; IAGP from ClinVar PMID:25741868
- TERF1 (telomeric repeat binding factor 1): IEP PMID:20127252
- MCL1: IEP PMID:28274596 | severity, IEP PMID:25482013; IEP PMID:25672320
- UNG: IAGP from ClinVar PMID:17576681
- CYS1 (cystin 1): severity, IEP PMID:28035468
- TOP2A: IAGP from ClinVar PMID:28492532
- DAXX: disease progression, IEP PMID:32203224 | exacerbates, IEP PMID:28812328 | severity, IEP PMID:32641734
- CDAN1: IAGP from ClinVar; IAGP from ClinVar PMID:25741868
- ATRX: IAGP from ClinVar; ISO PMID:27006499
- MMP19: IAGP from ClinVar; IAGP from ClinVar PMID:25741868
- RPS29: IAGP from ClinVar; IAGP from ClinVar PMID:25741868
- TRPS1: IAGP from ClinVar PMID:28492532
- LRP5: IAGP from ClinVar; IAGP from ClinVar PMID:15024691; IAGP from ClinVar PMID:25741868
- MTR: IAGP from ClinVar; IAGP from ClinVar PMID:25741868; IAGP from ClinVar PMID:28492532
- PARP1: IAGP from ClinVar | treatment, IEP PMID:29408335; IEP PMID:32106377
- NSD1: IAGP from ClinVar; IAGP from ClinVar PMID:21738022
- BST2: disease progression, IEP PMID:26832883
- BRWD3: IAGP from ClinVar; IAGP from ClinVar PMID:25741868
- UROS: IAGP from ClinVar PMID:25741868
- LAMA5: IAGP from ClinVar; IAGP from ClinVar PMID:25741868
- MAP2K7 (mitogen-activated protein kinase kinase 7): HEP PMID:32601196; IAGP from ClinVar
- COL12A1: IAGP from ClinVar PMID:25741868
- SPTAN1: IAGP from ClinVar; IAGP from ClinVar PMID:25741868; IAGP from ClinVar PMID:28492532
- STT3A: IAGP from ClinVar; IAGP from ClinVar PMID:25741868
- ANXA1: ISO PMID:23236538
- PACS1: IAGP from ClinVar PMID:25741868
- PPP1R14A: severity, IEP PMID:28035468
- RBCK1: IAGP from ClinVar; IAGP from ClinVar PMID:28492532
- CXCR4 (C-X-C motif chemokine receptor 4): ameliorates, IMP PMID:27007162 | disease progression, IEP PMID:21633638; IMP PMID:28544312 | exacerbates, IEP PMID:19148483; IEP PMID:25368239
- RAF1: IAGP from ClinVar; IAGP from ClinVar PMID:17576681
- MPZL2: IAGP from ClinVar PMID:25741868
- DICER1: IAGP from ClinVar | disease progression, IEP PMID:18167183
- MRPS22: IAGP from ClinVar; IAGP from ClinVar PMID:28492532
- ERCC2 (ERCC excision repair 2, TFIIH core complex helicase subunit): ameliorates, HEP PMID:30417012 | disease progression, IAGP PMID:26499900 | exacerbates, IAGP PMID:27340861
- TUBGCP6: IAGP from ClinVar PMID:28492532
- CPZ: IAGP from ClinVar; IAGP from ClinVar PMID:25741868
- SBF1: IAGP from ClinVar; IAGP from ClinVar PMID:25741868; IAGP from ClinVar PMID:28492532
- TXNIP (thioredoxin interacting protein): ISO PMID:12553030
- VAV1 (vav guanine nucleotide exchange factor 1): IAGP from ClinVar; IAGP from ClinVar PMID:25741868
- AGRN: IAGP from ClinVar; IAGP from ClinVar PMID:25741868
- ADAR (adenosine deaminase RNA specific): exacerbates, IEP PMID:30563560
- LIG1: IAGP from ClinVar; IAGP from ClinVar PMID:24033266
- FOXL2 (forkhead box L2): ameliorates, HDA PMID:31378454
- FLNC: IAGP from ClinVar PMID:16199547; IAGP from ClinVar PMID:28492532
- FOXM1: IAGP from ClinVar | severity, IEP PMID:25482013
- IRF1: IAGP from ClinVar; IAGP from OMIM
- ELMOD3: IAGP from ClinVar; IAGP from ClinVar PMID:25741868
- POFUT4 (protein O-fucosyltransferase 4): IAGP from ClinVar; IMP PMID:37483811 | severity, IEP PMID:37483811
- CDIN1: IAGP from ClinVar PMID:25741868

Genes annotated directly: IAGP from ClinVar (5941):
KIF9, SCARF1, CNIH3, PARP2, LPAR5, MTUS1, GABRD, MYO5A, ERN2, FRMPD4, BLTP3A, TIGD3, ACOT7, MED27, PITPNB, ITSN1, ITFG2, JMJD1C, RNF212, PHACTR4, ATG2A, SEZ6L, GTSE1, TBC1D32, SLC25A42,
TAGLN2, HNRNPU, PEX7, MAVS, GRB10, SLC44A2, MIER2, SEH1L, CYSTM1, IGF2BP2, NUDC, HSD17B11, FASTK, DISP2, MCUR1, GCFC2, BAG4, RIOK2, MARVELD2, SULF2, ABCB9, CCR3, SREBF2, ZMYND19, KCNC4,
SCAND3, CEP72, HEG1, ADCY4, ARHGAP44, DCUN1D4, EZR, SNX24, SLC6A15, SNAPIN, NUP210, IL3RA, EIF4A2, FCN3, CD44, KIF7, ASCC2, SEPSECS, FBLN5, UCKL1, ADGB, IFI35, SCARB2, GDF15, PDGFA,
ZNF681, ANPEP, TRPM7, MLLT10, MPG, DDX52, LONRF1, P4HB, SLIRP, RPLP0, ZFHX3, FAM76B, RNF13, GCNT3, PANX2, CCNB1, C16orf95, MAPK9, TMEM39A, CCT3, ARFGAP2, CDHR5, UTP20, IL17RB, HTATIP2,
RPL8, TMEM255A, SPATC1, KIF1B, LST1, STXBP4, DCXR, PTGR1, EED, SIM2, GFPT2, PHF13, BTN2A2, NRBP2, PTPRH, MAPK6, MED4, MRO, SH3BGRL2, COX18, C11orf16, SPARCL1, PGS1, ZNF638, LY6E,
CLIP2, G3BP2, VAMP7, INPPL1, OPRL1, NEIL3, MOGAT2, CCDC88A, SEMA4B, CNBP, EYA3, STOX2, TXNDC16, DEPDC4, SMARCC2, RNF220, RBMS2, EOMES, ZNF335, SEC23A, CYP4F3, TTC7A, PGF, FBXW7, CCNP,
NLRP2, PKM, MLXIP, ADAM32, EPS8L2, LMTK3, CLOCK, CTSH, RPLP2, PLD1, TRAF2, DCBLD2, ZNF423, APMAP, MAP6D1, CHRNA7, ATG4D, CCZ1, SLC15A3, MMP13, CHD2, DFFB, CLEC2D, CDCA5, ASMT,
CELF1, NDUFB5, EIF4B, SBF2, TMC7, DAAM2, ZSCAN21, DGKI, PRMT5, CCDC68, ARHGEF38, CCT5, UBN1, ATP2C2, COXFA4L3, SERBP1, AGFG1, PCBP2, BAIAP2L2, SYTL3, SREK1IP1, PFKP, ATXN7, OLA1, RHEBL1,
CDH19, SMAD2, TM9SF4, CTDSP2, NFIC, VASP, ARHGEF5, MRTFB, ATXN7L2, SLC47A1, MICA, CARD16, ATP1B1, TFAM, ZFP69, SRM, TRAPPC14, CYP4F11, RRAGD, ATG4B, SOAT1, TEAD1, TRIP6, EFCAB6, KDM5A,
MRPL2, INSR, MATCAP1, ESRRB, IRF9, PARP3, CXorf58, ACSBG1, HSH2D, LAPTM5, POTEA, NDUFS1, FRMD1, CLPTM1, ITGA9, KRT20, CBFA2T3, USP38, PATJ, PDZRN4, NTN1, ATP12A, RSAD1, DSCAML1, KNTC1,
CHRD, FIRRM, SLC44A3, UPK3B, LMTK2, SAXO2, SEMA6A, USP33, LUZP2, GSAP, NABP1, ADGRL2, GALNT11, ATR, GRIN2B, UTP15, BST1, UBE2J2, ELP3, U2AF2, CHRNA6, ZNF141, ADPRH, COL9A2, SETD5,
LMO1, CAPRIN2, CXorf38, CATSPERB, PCLAF, ANO4, HJURP, AFF2, AQR, SLC9A8, ESPL1, AKAP1, FAT4, PUS10, ADAMTS2, MATK, HLA-A, TTC8, CCT8, SYTL2, XPR1, TSACC, PRICKLE4, ARHGAP12, PKD1L3,
PLXNB1, APH1B, TNFRSF8, CPSF1, AP3B1, PHACTR1, WASHC4, FBXO25, ME3, NR6A1, ATP1B3, JPH1, APTX, KHSRP, LTF, ZPR1, ARFIP2, TET1, DENND4B, PI4KA, RNF207, VPS33A, PPP2R5C, CHRNB3, ADAM33,
EXD1, TLE6, ENTPD4, HMGCS1, STYX, CCDC77, SPNS2, KAT7, BCL2L13, USO1, FHIT, PODN, FIP1L1, ARMC12, SLC37A2, SWI5, NPEPPS, ARL2BP, PDIA3, NALCN, SLC25A31, IDH3G, IQUB, MACROH2A1, MTMR3,
KLHDC3, SNPH, HGF, ECM1, GFM1, TBC1D14, RASGEF1B, RIN3, COX7B, ZC3H12C, PSG1, LYPLAL1, WDR19, PPIG, BMPR1A, LTV1, PTPN18, CNDP1, DYRK1A, SMURF1, FASTKD4, MISP, SMNDC1, MUC16, FRYL,
CCNA2, PTTG1IP, HLA-DRB1, ADAMTSL3, RIF1, SLF2, FKBP3, PPARGC1A, INPP5B, ASB13, GRAMD4, KHDRBS1, RCAN3, PLAT, ABCF1, TUBA1A, TRPM6, PLBD1, CDH12, AK9, MYOM1, PRMT1, ATP5F1B, ATIC, ZNF506

Identifier: DOID:10534
Synonyms: cancer of stomach; gastric cancer; gastric cancers; stomach cancers
Parent terms: is a gastrointestinal system cancer; is a Stomach Neoplasms
Child terms with annotated genes: diffuse gastric cancer (6); cardia cancer (2); stomach carcinoma (93)
